# abnormality of the biliary system

Organism: Homo sapiens
Source: Harmonizome dataset HPO Gene-Disease Associations
Set type: phenotype
Association: gene-phenotype associations by mapping disease genes to disease phenotypes
Measurement: association by data aggregation

An abnormality of the biliary system. (Human Phenotype Ontology, HP_0004297)

Genes (180):
ABCB11, ABCB4, ABCC2, ABCD3, ABCG8, ACVRL1, ADAMTS13, ADK, AIRE, AKR1D1, ALAS2, ALDOA, ALDOB, AMACR, ANK1, ANKS6, AP1S1, APOA1, ARL6, ARSA, ARVCF, ATP8B1, B3GLCT, BAZ1B, BBS1,
BBS10, BBS12, BBS2, BBS4, BBS5, BBS7, BBS9, BCS1L, BLVRA, BMPR1A, BPGM, BRAF, CC2D2A, CDAN1, CDIN1, CEP290, CEP83, CFTR, CIITA, CLDN1, CLIP2, COMT, COX4I2, CPOX, CYP27A1,
CYP7B1, DGUOK, DHCR7, DMPK, DPAGT1, EARS2, ELN, ENG, EPCAM, ERCC4, ESCO2, ETFA, ETFB, ETFDH, F5, FECH, FGA, FH, FOXF1, FUCA1, G6PD, GALE, GALK1, GATA6, GBA1,
GDF2, GFM1, GLIS3, GP1BB, GPI, GTF2I, GTF2IRD1, HBA1, HBB, HBG2, HIRA, HK1, HNF1B, HOXD13, HSD17B4, HSD3B7, IFT122, IFT140, IFT172, IFT27, INPP5E, INSR, JAG1, JAK2, KRAS,
KRT18, KRT8, LBR, LETM1, LIMK1, LPL, LRRFIP2, LYST, LYZ, LZTFL1, MKKS, MKS1, MLH1, MLH3, MPV17, MSH2, MSH6, NELFA, NOTCH2, NPC1, NPC2, NPHP3, NSD2, OCLN, PEPD,
PEX1, PEX19, PEX5, PFKM, PHKG2, PIEZO1, PIK3CA, PKHD1, PKLR, PMS1, PMS2, POLG, POMC, POU1F1, PRF1, PTPN3, RFC2, RFX5, RFX6, RFXANK, RFXAP, RHAG, RNU4ATAC, RPGRIP1L, SC5D,
SCARB2, SEC23B, SKIC3, SLC25A13, SLC4A1, SLCO1B1, SLCO1B3, SMAD4, SMPD1, SPTB, STK11, TBL2, TBX1, TGFBR2, TJP2, TMEM216, TMEM67, TPI1, TREX1, TRIM32, TRMU, TTC8, UBR1, UFD1, UGT1A1,
UROS, UTP4, VIPAS39, VPS33B, WDPCP

Link: http://compbio.charite.de/hpoweb/showterm?id=HP:0004297
